Organism: Arabidopsis thaliana
Source: Gene Ontology annotations
Aspect: molecular function
Evidence codes: IBA biological aspect of ancestor; IDA direct assay; IEA electronic annotation

Genes annotated directly (3):
- AT5G18200 (putative galactose-1-phosphate uridyltransferase): enables, IDA PMID:16519510; IBA
- CNX5 (co-factor for nitrate, reductase and xanthine dehydrogenase 5): enables, IBA; IEA
- HESO1: enables, IDA PMID:22464191

Genes annotated directly: enables, IEA (15):
MATR, AT5G23690, ROL5, NMNAT, AT4G35910, AT3G48830, PAPS1, REV1, PAPS3, AT1G28090, Pol{lambda}, AT2G17580, PAPS2, AT1G22660, nPAP

Further genes annotated to more specific terms (139):
- ADG1 (ADP glucose pyrophosphorylase 1)
- APL1 (ADP glucose pyrophosphorylase large subunit 1)
- APL2 (ADPGLC-PPase large subunit)
- APL3 (Glucose-1-phosphate adenylyltransferase family protein)
- APL4 (Glucose-1-phosphate adenylyltransferase family protein)
- APS1 (ATP sulfurylase 1)
- APS2
- APS3 (Pseudouridine synthase/archaeosine transglycosylase-like family protein)
- APS4 (Pseudouridine synthase/archaeosine transglycosylase-like family protein)
- AT1G01210 (DNA-directed RNA polymerase, subunit M, archaeal)
- AT1G14460 (AAA-type ATPase family protein)
- AT1G29880 (glycyl-tRNA synthetase / glycine-tRNA ligase)
- AT1G30680 (toprim domain-containing protein)
- AT1G47370 (Toll-Interleukin-Resistance (TIR) domain family protein)
- AT1G49980 (DNA/RNA polymerases superfamily protein)
- AT1G53690 (DNA directed RNA polymerase, 7 kDa subunit)
- AT1G58889 (pseudo)
- AT1G59265 (pseudo)
- AT1G61700 (RNA polymerases N / 8 kDa subunit)
- AT1G74350 (Intron maturase, type II family protein)
- AT2G19910 (RNA-dependent RNA polymerase family protein)
- AT2G19920 (RNA-dependent RNA polymerase family protein)
- AT2G19930 (RNA-dependent RNA polymerase family protein)
- AT2G31580 (tRNAHis guanylyltransferase)
- AT2G32320 (tRNAHis guanylyltransferase)
- AT2G45620
- AT3G02420 (dihydroflavonol 4-reductase/flavanone protein)
- AT3G09100 (mRNA capping enzyme family protein)
- AT3G16680 (DNA binding / DNA-directed RNA polymerase)
- AT3G25940 (TFIIB zinc-binding protein)
- AT3G45760
- AT3G47630 (translocator assembly/maintenance protein)
- AT3G55590 (Glucose-1-phosphate adenylyltransferase family protein)
- AT4G07950 (DNA-directed RNA polymerase, subunit M, archaeal)
- AT4G18820 (AAA-type ATPase family protein)
- AT4G24790 (AAA-type ATPase family protein)
- AT4G26770 (Phosphatidate cytidylyltransferase family protein)
- AT4G30570 (Glucose-1-phosphate adenylyltransferase family protein)
- AT4G32700 (MUS308 and mammalian DNA polymerase-like protein)
- AT5G01290 (mRNA capping enzyme family protein)
- AT5G03430 (phosphoadenosine phosphosulfate (PAPS) reductase family protein)
- AT5G04050 (RNA-directed DNA polymerase (reverse transcriptase))
- AT5G08340 (Nucleotidylyl transferase superfamily protein)
- AT5G14580
- AT5G15700 (DNA/RNA polymerases superfamily protein)
- AT5G23330 (Nucleotidylyl transferase superfamily protein)
- AT5G28210 (mRNA capping enzyme family protein)
- AT5G45720 (AAA-type ATPase family protein)
- AT5G46420 (16S rRNA processing protein RimM family)
- AT5G52800 (DNA primase)
- AT5G53770
- AT5G60590 (DHBP synthase RibB-like alpha/beta domain-containing protein)
- AT5G63960 (DNA polymerase delta subunit 1)
- ATRPAC42 (DNA-directed RNA polymerase family protein)
- B73 (molybdopterin biosynthesis CNX1 protein / molybdenum cofactor biosynthesis enzyme CNX1 (CNX1))
- CCT1 (phosphorylcholine cytidylyltransferase)
- CCT2 (phosphorylcholine cytidylyltransferase2)
- CDS1 (CDP-diacylglycerol synthase 1)
- CDS2 (cytidinediphosphate diacylglycerol synthase 2)
- CDS4 (cytidinediphosphate diacylglycerol synthase 4)
- CDS5 (cytidinediphosphate diacylglycerol synthase 5)
- CKS (Nucleotide-diphospho-sugar transferases superfamily protein)
- COAD (4-phosphopantetheine adenylyltransferase)
- CYT1 (Glucose-1-phosphate adenylyltransferase family protein)
- FHIT (FRAGILE HISTIDINE TRIAD)
- FKGP (L-fucokinase/GDP-L-fucose pyrophosphorylase)
- FMN/FHY (riboflavin kinase/FMN hydrolase)
- GlcNAc1pUT1 (N-acetylglucosamine-1-phosphate uridylyltransferase 1)
- GlcNAc1pUT2 (N-acetylglucosamine-1-phosphate uridylyltransferase 2)
- HINT4 (histidine triad nucleotide-binding 4)
- ICU2 (DNA-directed DNA polymerase)
- ISPD (Nucleotide-diphospho-sugar transferases superfamily protein)
- JAR1 (Auxin-responsive GH3 family protein)
- matK (maturase K)
- MEE44
- MGP3 (male gametophyte defective 3)
- NRPA1 (nuclear RNA polymerase A1)
- NRPA2 (nuclear RNA polymerase A2)
- NRPB1 (RNA polymerase II large subunit)
- NRPB10 (RNA polymerases N / 8 kDa subunit)
- NRPB11 (DNA-directed RNA polymerase, RBP11-like protein)
- NRPB12 (DNA directed RNA polymerase, 7 kDa subunit)
- NRPB2 (DNA-directed RNA polymerase family protein)
- NRPB3 (DNA-directed RNA polymerase family protein)
- NRPB4 (RNA polymerase II, Rpb4, core protein)
- NRPB5 (Eukaryotic rpb5 RNA polymerase subunit family protein)
- NRPB6A (RNA polymerase Rpb6)
- NRPB6B (RNA polymerase Rpb6)
- NRPB8A (RNA polymerase Rpb8)
- NRPB8B (RNA polymerase Rpb8)
- NRPB9A (RNA polymerases M/15 Kd subunit)
- NRPB9B (RNA polymerases M/15 Kd subunit)
- NRPC1 (nuclear RNA polymerase C1)
- NRPC2 (nuclear RNA polymerase C2)
- NRPD1A (nuclear RNA polymerase D1A)
- NRPD1B (nuclear RNA polymerase D1B)
- NRPD2A (nuclear RNA polymerase D2A)
- NRPD2B (nuclear RNA polymerase D2B)
- NRPE3B (DNA-directed RNA polymerase family protein)
- NRPE5 (Eukaryotic rpb5 RNA polymerase subunit family protein)
- PECT1 (phosphorylethanolamine cytidylyltransferase 1)
- POLA3 (DNA primase POLA3)
- POLD2 (DNA polymerase delta small subunit)
- POLD3 (DNA-directed DNA polymerase)
- POLGAMMA1 (polymerase gamma 1)
- POLGAMMA2 (polymerase gamma 2)
- POLH (Y-family DNA polymerase H)
- RDR1 (RNA-dependent RNA polymerase 1)
- RDR2 (RNA-dependent RNA polymerase 2)
- RDR6 (RNA-dependent RNA polymerase 6)
- RE2 (pseudo)
- REV3 (recovery protein 3)
- RIF10
- RPAC43 (RNA polymerase I subunit 43)
- RPB5C (RNA polymerase II fifth largest subunit, C)
- RPB5D (RNA polymerase II fifth largest subunit, D)
- RPB5E (RNA polymerase II fifth largest subunit, E)
- RPC14 (RNApolymerase 14 kDa subunit)
- rpoA (RNA polymerase alpha subunit)
- rpoB (RNA polymerase beta subunit)
- rpoC1 (RNA polymerase beta' subunit)
- rpoC2 (RNA polymerase beta'' subunit)
- SCA3 (DNA/RNA polymerases superfamily protein)
- SIG2 (RNApolymerase sigma subunit 2)
- SIG4 (sigma factor 4)
- SIGA (sigma factor A)
- SIGC (RNApolymerase sigma-subunit C)
- SIGE (sigma factor E)
- SIGF (RNApolymerase sigma-subunit F)
- STI (AAA-type ATPase family protein)
- TERT (telomerase reverse transcriptase)
- TIL1 (DNA polymerase epsilon catalytic subunit)
- TIL2 (DNA polymerase epsilon catalytic subunit)
- UGP1 (UDP-GLUCOSE PYROPHOSPHORYLASE 1)
- UGP2 (UDP-glucose pyrophosphorylase 2)
- UGP3 (UDP-glucose pyrophosphorylase 3)
- USP (UDP-sugar pyrophosphorylase)
- VTC2 (GDP-L-galactose phosphorylase 1)
- VTC5 (GDP-L-galactose phosphorylase VITAMIN C DEFECTIVE 5 (VTC5))

GO term: nucleotidyltransferase activity
Catalysis of the transfer of a nucleotidyl group from one compound (donor) to another (acceptor).
Identifier: GO:0016779
Parent terms: is a transferase activity, transferring phosphorus-containing groups
Child terms with annotated genes: polyribonucleotide nucleotidyltransferase activity (2); deoxycytidyl transferase activity (1); DNA polymerase activity (28); L-threonylcarbamoyladenylate synthase activity (1); adenylyltransferase activity (29); cytidylyltransferase activity (12); guanylyltransferase activity (11); uridylyltransferase activity (11); RNA polymerase activity (58); cyclic GMP-AMP synthase activity (1)
